Phenotype: Absence seizure with eyelid myoclonia
Species: Homo sapiens
Database: Human Phenotype Ontology gene annotations
Description: An absence with eyelid myoclonia seizure is a type of generalized non-motor (absence) seizure characterized by forced upward jerking of the eyelids during an absence seizure.
Identifier: HP:0011149
Synonyms: Absence seizures with eyelid myoclonia
Parent terms: is a Generalized non-motor (absence) seizure; is a Eyelid myoclonia seizure

Genes with this phenotype in their diseases (2):
- DHFR (dihydrofolate reductase): constitutional megaloblastic anemia with severe neurologic disease (OMIM:613839, 2/3)
- AP2M1 (adaptor related protein complex 2 subunit mu 1): intellectual developmental disorder 60 with seizures (OMIM:618587, 2/4)
